microRNA set: Neu4
Species: Mus musculus
Database: miEAA, miRTarBase mature

microRNAs (10):
- mmu-miR-1839-5p
- mmu-miR-466d-3p
- mmu-miR-669m-3p
- mmu-miR-466n-3p
- mmu-miR-467g
- mmu-miR-466e-3p
- mmu-miR-466a-3p
- mmu-miR-376c-3p
- mmu-miR-669f-3p
- mmu-miR-297b-3p
